neutrophil migration
Homo sapiens, Harmonizome dataset GO Biological Process Annotations 2015

The movement of an neutrophil within or between different tissues and organs of the body. (Gene Ontology, GO_1990266)

Link: http://amigo.geneontology.org/amigo/term/GO:1990266
Set type: biological process

Genes (45):
PLA2G1B, S100A9, VAV3, CXADR, JAGN1, UMOD, IL1B, PDE4B, PIK3CG, S100A8, PIP5K1C, ITGB2, PIK3CD, CXCL3, PDE4D, ITGA9, EDN1, XCL1, SAA1, PRKCA, SPP1, NCKAP1L, ITGAM, S100A12, PREX1,
CCL3, CKLF, LGALS3, TGFB2, SYK, C5AR1, CXCR2, GBF1, CSF3R, EDN3, CX3CL1, IFNG, EDN2, TREM1, CCL2, ITGA1, VAV1, CXCL8, JAML, FCER1G
